MP:0004220 abnormal peripheral nervous system regeneration
Mus musculus, Enrichr library MGI Mammalian Phenotype 2017

Set type: genes associated with a phenotype

Genes (9):
Large1 Cd36 Ptprf Serpine2 C3 Scyl1 Ntrk2 Ngfr Nos2
